Organism: Mus musculus
Source: MSigDB 2026.2.Mm, Mammalian Phenotype Ontology

Members (21):
- Immt (inner membrane protein, mitochondrial)
- Hacd2 (3-hydroxyacyl-CoA dehydratase 2)
- Txnip (thioredoxin interacting protein)
- mt-Tl1 (tRNA leucine 1, mitochondrial)
- Esrrg (estrogen-related receptor gamma)
- Mpc2 (mitochondrial pyruvate carrier 2)
- Pptc7 (PTC7 protein phosphatase homolog)
- Pck1 (phosphoenolpyruvate carboxykinase 1, cytosolic)
- Adck2 (aarF domain containing kinase 2)
- mt-Co1 (cytochrome c oxidase I, mitochondrial)
- Micu1 (mitochondrial calcium uptake 1)
- Mcu (mitochondrial calcium uniporter)
- Uqcc6 (ubiquinol-cytochrome c reductase complex assembly factor 6)
- Polg (polymerase (DNA directed), gamma)
- Scg5 (secretogranin V)
- Ethe1 (ethylmalonic encephalopathy 1)
- Slc25a4 (solute carrier family 25 (mitochondrial carrier, adenine nucleotide translocator), member 4)
- Mlxip (MLX interacting protein)
- Bcs1l (BCS1 homolog, ubiquinol-cytochrome c reductase complex chaperone)
- Mpv17 (MpV17 mitochondrial inner membrane protein)
- Atpaf1 (ATP synthase mitochondrial F1 complex assembly factor 1)

Gene list: MP_INCREASED_CIRCULATING_LACTATE_LEVEL
greater amount of lactate in the blood which is produced from pyruvate by lactate dehydrogenase
Exact source: MP:0013405
